# fetal brain

Organism: Homo sapiens
Source: Enrichr library Tissue Protein Expression from Human Proteome Map
Set type: proteins with high abundance in a cell line or tissue by mass spectrometry
Resource: http://www.humanproteomemap.org/index.php

Genes (301):
ABCG8, ACOT6, ACVR2A, ADGB, AHDC1, AMER3, ANKRD53, ANKRD60, APCDD1, APPBP2, ARMC2, ARNT2, ARPP21, ASB6, ASIC1, B3GALNT1, B3GALT6, B3GAT1, BACE1, BAHCC1, BATF, BCLAF3, BHLHA9, BMPR1A, BTBD17,
C11orf65, C1orf122, C1QTNF4, C9orf57, CA10, CACNG4, CAMK2N1, CARNMT1, CBLN1, CCDC148, CD164L2, CDH8, CELF5, CEP20, CFAP47, CHRM4, CHRND, CKS1B, CLEC2A, CNIH2, CNTN3, CNTN5, CUEDC2, DAB1, DACT3,
DBF4, DCBLD2, DGCR2, DHFR2, DIO2, DLX6, DNAAF6, DNAJC22, DNAJC27, DPF1, DPPA2, EBF4, EEF1AKMT2, EEIG2, EFHB, EFNA3, EFNB3, ENKUR, ERMAP, EYA1, FAAP100, FAM110B, FAM110D, FAM117B, FAM180A,
FAM186A, FAM47A, FAXC, FBXL19, FBXO11, FBXO27, FBXO45, FCRL3, FEM1C, FGF13, FGFBP3, FKRP, FLVCR1, FOXG1, FOXP2, FOXP4, FUT9, FXYD7, FZD3, GABRG1, GALNT17, GARNL3, GATAD1, GDF6, GEMIN8,
GINS2, GJA3, GLRA2, GNG8, GPR35, GPR6, GPRIN2, GRIK5, GRIN3A, GRM1, GSX1, GSX2, HAGHL, HAPLN3, HMGA2, HS3ST5, HTR3B, IGFBPL1, IQCH, IRS4, IRX2, ISLR2, ITPRIPL2, JDP2, KCNIP1,
KCTD15, KMT5C, LATS2, LCMT2, LEKR1, LOC100132705, LOC100652807, LONRF1, LRFN3, LRRC15, LRRC71, LRRN1, LYPD1, MANEAL, MAPK8IP2, MCM8, METTL4, MEX3A, MEX3D, MIR205HG, MLLT11, MMP26, MPPED1, MRFAP1L1, MSH4,
MTRF1, NDN, NELL1, NET1, NETO2, NEUROD2, NKAIN1, NKAIN3, NR1I3, NSD2, NSG1, NSG2, NTNG1, NYAP2, OBP2B, ONECUT2, OPRM1, OR4X2, OR6S1, OTUD1, PCARE, PCDH17, PCDH19, PCDHA12, PCDHA8,
PCGF3, PCNX3, PCSK9, PDE10A, PDGFD, PDZD7, PGAP4, PIGQ, PIM1, PKIA, PKIG, PLEKHJ1, PLPPR1, PLPPR4, POFUT4, POLK, POU3F1, POU3F3, POU5F1, POU5F1B, PPP1R17, PPP1R1A, PPP1R1C, PRICKLE3, PRSS35,
PTPRO, RAB40C, RASGEF1B, REP15, RGMB, RND3, RNF6, ROBO1, RXFP2, SALL2, SAMD12, SAXO1, SCOC, SEC22C, SEMA3A, SEMA6B, SERTAD2, SEZ6, SH3TC1, SIAH3, SLC17A9, SLC20A1, SLC22A16, SLC35E4, SLC35F3,
SLC61A1, SLC7A10, SNN, SOBP, SOX13, SOX21, SOX5, SPIN2A, SPIN2B, SPIN3, SS18L1, SSBP4, STOX2, SYT13, SYT17, TAC1, TAF13, TAFA5, TCF4, TCTN3, TECTA, TGIF1, TIMM17A, TMC5, TMEM121,
TMEM132E, TMEM145, TMEM69, TMEM74, TMSB15A, TMSB15B, TNFRSF10B, TPGS1, TRAM1L1, TRIM51, TRIM66, TRIM67, TRPV1, TSPAN18, TWNK, UBALD2, UBXN2B, UHRF1, USH1G, USP49, VANGL2, VEPH1, VOPP1, VPS37D, VSTM2A,
VSTM2L, XKR4, XKR7, XPR1, ZBED8L, ZBTB18, ZC4H2, ZCCHC7, ZCRB1, ZDHHC1, ZDHHC18, ZIC1, ZIC3, ZIC4, ZNF221, ZNF335, ZNF530, ZNF532, ZNF580, ZNF655, ZNF707, ZNF8, ZNF853, ZNF862, ZSWIM7,
ZYG11A
